# GOBP_PROTEIN_O_LINKED_GLYCOSYLATION_VIA_FUCOSE

Organism: Mus musculus
Source: MSigDB 2026.2.Mm, GO biological process

protein O-linked glycosylation via fucose

Members (10):
Pofut3, Fut8, Pofut4, Pofut1, Fut1, Fut2, Slc35c2, Pofut2, B3glct, Sec1

Exact source: GO:0036066
